Maturation Of Protein 3A 9683673
Homo sapiens, Enrichr library Reactome Pathways 2024

Set type: genes taking part in a curated pathway
Resource: https://reactome.org/download-data

Genes (10):
3A ST3GAL2 ST3GAL1 ST6GALNAC3 ST3GAL3 ST6GALNAC4 ST6GAL1 GALNT1 ST3GAL4 ST6GALNAC2
